Organism: Mus musculus
Source: miEAA, GO Annotations indirect mature

microRNAs (2):
- mmu-miR-181a-5p
- mmu-miR-149-5p

microRNA set: SUMO activating enzyme complex (GO:0031510)
